WP310 mRNA processing
Mus musculus, miEAA, miRWalk Pathways mature

microRNAs (46):
mmu-miR-19b-3p mmu-miR-136-5p mmu-miR-758-3p mmu-miR-505-3p mmu-miR-324-3p mmu-miR-541-5p mmu-let-7b-5p mmu-miR-34b-5p mmu-miR-23b-3p mmu-miR-146a-5p mmu-miR-223-3p mmu-miR-125b-5p mmu-miR-26a-5p mmu-miR-375-3p mmu-miR-425-5p mmu-miR-451a mmu-miR-23a-3p mmu-miR-24-3p mmu-mir-451a mmu-miR-149-5p mmu-miR-141-3p mmu-miR-17-5p mmu-miR-297a-5p mmu-miR-28a-5p mmu-miR-9-5p
mmu-miR-696 mmu-miR-124-3p mmu-miR-1a-3p mmu-miR-30a-3p mmu-miR-101a-3p mmu-mir-28a mmu-miR-181a-5p mmu-miR-133b-3p mmu-miR-19a-3p mmu-miR-362-5p mmu-miR-101b-3p mmu-miR-15a-5p mmu-miR-216a-5p mmu-miR-130a-3p mmu-miR-134-5p mmu-miR-190a-5p mmu-mir-505 mmu-miR-340-5p mmu-miR-30e-5p mmu-miR-301b-3p mmu-miR-7b-5p
